Organism: Homo sapiens
Source: DisGeNET, all sources
Class: Disease or Syndrome

Score 0.3 or more (71):
FLG, LCN2, CLDN1, AHR, BCL2, CASP8, CD86, CD44, CCR1, CRHR1, CCN2, CTSS, CYP1A1, CYP1B1, AKR1C2, DDIT3, DEFB1, NQO1, DUSP1, FABP4, MLANA, FTH1, G6PD, GLB1, GCLC,
CXCR3, GSR, GSS, GSTP1, NRG1, HLA-DMA, HMOX1, HSPB1, HSP90AA1, IGFBP2, IGFBP6, IL18, ING1, KRT2, KRT4, KRT10, MMP8, MMP10, NQO2, OSM, PI3, PSMD12, S100A8, SAA1, SERPINB3,
SERPINB4, SOD1, SOD3, TLR4, TPSAB1, TXN, TXNRD1, VEGFA, PIR, TNFSF9, CXCL14, PRDX6, HDAC4, CCL27, KIF2C, SLC7A11, STOML2, TLR8, UGT1A6, UGT1A1, AKR1B10

Score below 0.1, mostly text-mined (39):
- TNF (tumor necrosis factor)
- IL1B (interleukin 1 beta)
- CD70 (CD70 molecule)
- IFNG (interferon gamma)
- IL1A (interleukin 1 alpha)
- IL10 (interleukin 10)
- CCL2 (C-C motif chemokine ligand 2)
- IL25 (interleukin 25)
- MRGPRX2 (MAS related GPR family member X2)
- GRK2 (G protein-coupled receptor kinase 2)
- ALOX15 (arachidonate 15-lipoxygenase)
- CASP1 (caspase 1)
- CD27 (CD27 molecule)
- CD58 (CD58 molecule)
- CCR4 (C-C motif chemokine receptor 4)
- CSF2 (colony stimulating factor 2)
- CTSB (cathepsin B)
- SLC26A3 (solute carrier family 26 member 3)
- EPHB2 (EPH receptor B2)
- FN1 (fibronectin 1)
- HSD17B10 (hydroxysteroid 17-beta dehydrogenase 10)
- HLA-C (major histocompatibility complex, class I, C)
- HPD (4-hydroxyphenylpyruvate dioxygenase)
- IL4 (interleukin 4)
- IL6 (interleukin 6)
- IL9 (interleukin 9)
- OPRM1 (opioid receptor mu 1)
- MAPK1 (mitogen-activated protein kinase 1)
- TRBV20OR9-2 (T cell receptor beta variable 20/OR9-2 (non-functional))
- CCN6 (cellular communication network factor 6)
- TRPA1 (transient receptor potential cation channel subfamily A member 1)
- AGO2 (argonaute RISC catalytic component 2)
- IL37 (interleukin 37)
- VSX1 (visual system homeobox 1)
- IL23A (interleukin 23 subunit alpha)
- MYDGF (myeloid derived growth factor)
- TSLP (thymic stromal lymphopoietin)
- IL31 (interleukin 31)
- MIR150 (microRNA 150)

Disease: Contact Dermatitis
UMLS: C0011616
